Disease: polyneuropathy due to drug
Species: Danio rerio
Database: Alliance of Genome Resources disease annotations
Identifier: DOID:14184
Parent terms: is a inflammatory and toxic neuropathy
Evidence codes: IEA electronic annotation

Associated genes (2):
- ercc4 (ERCC excision repair 4, endonuclease catalytic subunit): implicated via orthology, IEA based on ERCC4 (Hsa)
- ercc6 (ERCC excision repair 6, chromatin remodeling factor): implicated via orthology, IEA based on ERCC6 (Hsa)
